Organism: Drosophila melanogaster
Source: Alliance of Genome Resources disease annotations
Evidence codes: IEA electronic annotation

Associated genes (5):
- bib (big brain): implicated via orthology, IEA based on AQP4 (Hsa)
- Drip (drip): implicated via orthology, IEA based on AQP4 (Hsa)
- Eglp1 (Entomoglyceroporin 1): implicated via orthology, IEA based on AQP4 (Hsa)
- Eglp2 (Entomoglyceroporin 2): implicated via orthology, IEA based on AQP4 (Hsa)
- Eglp4 (Entomoglyceroporin 4): implicated via orthology, IEA based on AQP4 (Hsa)

Further genes annotated to more specific terms (14):
- Cht11 (Chitinase 11)
- Cht4 (Chitinase 4)
- Idgf6 (Imaginal disc growth factor 6)
- Cht5 (Chitinase 5)
- Cht2 (Chitinase 2)
- Cht7 (Chitinase 7)
- Idgf3 (Imaginal disc growth factor 3)
- Idgf2 (Imaginal disc growth factor 2)
- Cht9 (Chitinase 9)
- Idgf1 (Imaginal disc growth factor 1)
- Idgf5 (Imaginal disc growth factor 5)
- Idgf4 (Imaginal disc growth factor 4)
- Cht8 (Chitinase 8)
- Cht10 (Chitinase 10)

Disease: transverse myelitis
A myelitis that is characterized by a band-like sensation across the trunk of the body, with sensory changes below.
Identifier: DOID:0080743
Synonyms: acute transverse myelitis; Demyelinative Myelitis; Necrotizing Myelitis; Paraneoplastic Myelitis; Postinfectious Myelitis; Postvaccinal Myelitis
Parent terms: is a myelitis; is a Nervous System Paraneoplastic Syndromes; is a Demyelinating Autoimmune Diseases, CNS
Child terms with annotated genes: neuromyelitis optica (19)
